Organism: Homo sapiens
Source: ChEA3 tissue library, cervix
Content: genes co-expressed with the factor in samples of this tissue

Co-expressed genes (300):
LY6E OAF IQSEC2 EVI5L PAK4 SOX18 SHANK3 NECTIN2 PIK3R2 TRADD BICRA PLPPR2 MINK1 HECTD3 ESPN CEBPA ALKBH7 FOXO6 HSPB1 NRARP WBP2 PRKD2 S1PR5 ZBTB7B USF2
NHERF1 EPS8L2 FAAH RAB11B SCYL1 RAB35 MLF2 TESK1 ARHGAP4 RANBP3 AP1B1 CDC42EP4 ADAMTSL5 GRINA GRIN2D ATP6V0C GJD3 TLE5 CSNK1G2 TWF2 ROGDI MAPKAPK2 SYMPK DLX3 POLDIP3
REEP6 BCL9 LRFN1 ATG4D BPIFB4 IGSF8 STRN4 SLC25A22 CTXN1 HPD TRIP10 PRR12 INO80B SEPTIN9 ATN1 LDB1 FAM171A2 MRPL41 AP2A1 RTN4R RNF126 PTBP1 ANXA11 PRRX2 LMAN2
MYO1C MMP15 KEAP1 AL034550.1 PIAS3 NKX2-8 CDR2L CBFA2T3 SELENOO OTX1 FGFR3 CLPTM1 MTSS2 PVRIG2P CCDC116 NR2F6 CACNG3 EMC6 TLE2 RP11-342M3.2 XAB2 SNCG CYB5R3 MOB2 TRIM26
SGCA SDF2L1 SYT7 RTN4RL2 AC009299.5 LYPD3 DNMT3B SLC37A1 GPX4 STARD3 ARF1 RTN4RL1 FZD2 LRRC26 PTPN23 EFNA2 RTN2 PIP5K1C ERF SPDEF NICOL1 GSK3A MIF AP3D1 B4GALT3
NRGN PACSIN1 RHOV PLXNB2 CPLX1 CARM1 CLIC3 INPP5J DEAF1 RAB5C PFKL KIF12 CXXC5 POLRMTP1 CADM4 SLC25A1 HEY2 FBRS GIPC1 NKX2-1 RP11-80H5.5 NMT1 SH2B2 ZBTB7A ARHGDIA
GAMT RHBDF2 SEMA3F BSG DRD4 MRPL4 YIPF2 MAP1S SCAF1 CLTB NXPH4 IDH3G KCTD2 GET3 CTD-2410N18.5 LGALS3BP MRPL23 RPL36 KLF16 CHCHD10 CBX4 SPATC1L ZNF628 TBC1D10A FKBP8
PNPLA2 MBOAT7 TRAF7 TRIM6-TRIM34 CAMK2N2 TMEM184B FAM174C MRPS34 BARX1 RTL8C TMEM79 SAP25 CDC42EP1 MBD6 FAM78A SORCS2 PTOV1 NHLH1 PCGF2 SNRNP70 KREMEN2 ECH1 EEIG1 PNKD MEF2B
YIF1B SERPINH1 LHPP CNOT12 ABCC11 RPRM XXBAC-BPG246D15.9 NR1H2 PDZK1IP1 PDK2 PLD2 ARHGEF1 NME4 MAPK3 SPDYC RP11-352E6.2 MPV17L2 HOXD4 SNTA1 RNASEK ZNF296 FAM234A SIPA1 PFN1 RP1-169K13.3
IMPDH1 SECTM1 CYCSP6 ORAI1 KLF18 VPS37C HOXC13 CD79B BPIFA2 CTU1 RGS14 BTBD2 GAS2L1 CLPP SRRM3 PEX14 DMPK MEIOSIN BAHCC1 MAP2K7 KHSRP UNK LAGE3 WWP2 GDPD3
CSK INAFM1 COPE USP5 AC009336.19 STK40 ACO2 CITED4 DDX54 ISM1 HSPB7 MEX3D FGFRL1 TNK2 ARHGAP27 SOX12 NHSL3 TMEM160 UBE2M DOT1L ZMIZ2 PRR7 PITX1 TTLL12 MARK4
USP2 RBM42 ENTPD2 SRIP3 FLOT2 SHKBP1 CCDC85B FURIN LMTK3 WNT6 USP20 MRPL38 FBXL14 FAM53B CALY PRRC2A CNOT3 HPCAL1 RING1 LDHD ANO8 CXXC1 TOLLIP HNRNPUL1 PFDN6

Transcription factor: RARG (retinoic acid receptor gamma)
